Organism: Mus musculus
Source: miEAA, GO Annotations indirect mature

microRNAs (7):
- mmu-miR-181a-5p
- mmu-miR-27a-3p
- mmu-miR-297a-5p
- mmu-miR-30e-5p
- mmu-miR-340-5p
- mmu-miR-362-5p
- mmu-miR-7b-5p

microRNA set: polyamine metabolic process (GO:0006595)
